negative regulation of humoral immune response mediated by circulating immunoglobulin
Sus scrofa, Gene Ontology annotations

Any process that stops, prevents, or reduces the frequency, rate, or extent of a humoral immune response mediated by circulating immunoglobulin.

Identifier: GO:0002924
Synonyms: down regulation of humoral immune response mediated by circulating immunoglobulin; down-regulation of humoral immune response mediated by circulating immunoglobulin; downregulation of humoral immune response mediated by circulating immunoglobulin
Parent terms: is a negative regulation of immunoglobulin mediated immune response; is a negative regulation of humoral immune response; is a regulation of humoral immune response mediated by circulating immunoglobulin
Regulates: negatively regulates humoral immune response mediated by circulating immunoglobulin
Child terms with annotated genes: negative regulation of complement activation, classical pathway (7)
Aspect: biological process
Evidence codes: IEA electronic annotation

Genes annotated directly (1):
- FOXJ1 (forkhead box J1): involved in, IEA

Further genes annotated to more specific terms (7):
- A0A287BA94
- A0A287BLF6
- C4BPB (complement component 4 binding protein beta)
- CD46 (CD46 molecule)
- F1S342
- K7GLM8
- LOC100736569 (membrane cofactor protein)
